Organism: Schizosaccharomyces pombe
Source: Gene Ontology annotations
Aspect: molecular function
Evidence codes: IEA electronic annotation; ISS sequence or structural similarity

Genes annotated directly (2):
- fmd1 (glutathione-dependent formaldehyde dehydrogenase): enables, ISS; IEA
- fmd3 (glutathione-dependent formaldehyde dehydrogenase): enables, ISS; IEA

GO term: S-nitrosoglutathione reductase (NADH) activity
Catalysis of the reaction: S-nitrosoglutathione + NADH + H+ = S-(hydroxysulfenamide)glutathione + NAD+.
Identifier: GO:0080007
Parent terms: is a oxidoreductase activity, acting on the CH-OH group of donors, NAD or NADP as acceptor
